RGPD3 (Homo sapiens): relations recorded in curated interaction databases

RGPD3 interacts with AKIRIN2 (IntAct/BioGRID) [PMID 28514442, 33961781]; B9D2 (IntAct/BioGRID) [PMID 26638075]; BTF3 (BioGRID) [PMID 33644029]; CEP152 (IntAct/BioGRID) [PMID 26638075]; CEP44 (IntAct/BioGRID) [PMID 26638075]; CEP63 (IntAct/BioGRID) [PMID 26638075]; CIT (BioGRID) [PMID 31586073]; CLIP1 (BioGRID) [PMID 35271311]; DISC1 (IntAct) [PMID 31413325]; ESR1 (IntAct/BioGRID) [PMID 31527615]; ESRP1 (IntAct/BioGRID) [PMID 28514442, 33961781]; FGFR1OP2 (BioGRID) [PMID 33961781]; G3BP1 (BioGRID) [PMID 26777405]; H4C1 (BioGRID) [PMID 30804502]; H4C11 (BioGRID) [PMID 30804502]; H4C12 (BioGRID) [PMID 30804502]; H4C13 (BioGRID) [PMID 30804502]; H4C14 (BioGRID) [PMID 30804502]; H4C15 (BioGRID) [PMID 30804502]; H4C16 (BioGRID) [PMID 30804502]; H4C2 (BioGRID) [PMID 30804502]; H4C3 (BioGRID) [PMID 30804502]; H4C4 (BioGRID) [PMID 30804502]; H4C5 (BioGRID) [PMID 30804502]; H4C6 (BioGRID) [PMID 30804502].
RGPD3 interacts with H4C8 (BioGRID) [PMID 30804502]; H4C9 (BioGRID) [PMID 30804502]; HES6 (BioGRID) [PMID 33961781]; IFI16 (BioGRID) [PMID 25693804]; JUN (IntAct) [PMID 25609649]; KIF14 (BioGRID) [PMID 31586073]; KIF20A (BioGRID) [PMID 31586073]; KPNA4 (BioGRID) [PMID 35271311]; MCM2 (BioGRID) [PMID 25963833]; MIA2 (IntAct/BioGRID) [PMID 28514442, 33961781]; NEK4 (IntAct/BioGRID) [PMID 25798074]; NUMA1 (BioGRID) [PMID 35271311]; NUP35 (BioGRID) [PMID 32344865]; NUP62 (BioGRID) [PMID 33961781]; PLEKHA4 (BioGRID) [PMID 31091453]; PML (BioGRID) [PMID 34795231]; PRC1 (BioGRID) [PMID 31586073]; RAN (BioGRID) [PMID 35271311]; RANBP1 (BioGRID) [PMID 35271311]; RCC1 (IntAct/BioGRID) [PMID 26186194, 28514442, 33961781]; RGPD1 (BioGRID) [PMID 33961781]; RGPD2 (BioGRID) [PMID 33961781]; RICTOR (BioGRID) [PMID 35973513]; SAMD4A (IntAct) [PMID 36931259]; SKA3 (BioGRID) [PMID 33106477].
RGPD3 interacts with TIPARP (BioGRID) [PMID 35439318]; TRIM28 (BioGRID) [PMID 29955894]; TSNAX (BioGRID) [PMID 33961781]; UBC (BioGRID) [PMID 23314748]; XPO1 (BioGRID) [PMID 35271311]; ZRANB1 (BioGRID) [PMID 35944360].